Organism: Homo sapiens
Source: ChIP-Atlas target genes
Method: ChIP-seq peaks within 1 kb of the transcription start site, averaged over public experiments; at most 1,000 genes are listed

Genes ranked by mean peak score (19):
MTRNR2L2 MTRNR2L8 NPAS4 DHRS2 IQSEC3 XPO5 POLH STX16 HECTD1 SPATC1L ZNF76 CRNKL1 CFAP61 DHRS4L2 FAM177A1 PYGB GCA ATP5F1E GINS1

Factor: MATR3 (matrin 3)
